# enzyme-linked receptor protein signaling pathway

Organism: Homo sapiens
Source: Harmonizome dataset GO Biological Process Annotations 2023
Set type: biological process
Association: gene-biological process associations from curated gene annotations
Measurement: association by literature curation

Any series of molecular signals initiated by the binding of an extracellular ligand to a receptor on the surface of the target cell, where the receptor possesses catalytic activity or is closely associated with an enzyme such as a protein kinase, and ending with regulation of a downstream cellular process, e.g. transcription. (Gene Ontology, GO_0007167)

Genes (125):
INSRR, ROR2, ACVR1B, IL31RA, NPPA, NPPC, SHC3, MTSS1, ZAP70, NPR1, NTRK1, CD3E, LCK, LIF, DOK3, NEDD9, FGR, PDGFRA, UXT, PILRB, ALKAL2, ERBB2, FYN, CSF1R, IL6ST,
GUCY2F, DOK5, EFS, SAMD10, SHC4, BDNF, PDGFRB, AHI1, NGF, ABI1, GFRA2, ERBB3, ANGPTL1, TEK, PTK6, BDKRB2, TRIO, GUCY2D, RET, GUCY2C, RYK, FLT1, GP6, RAPGEF1, TIE1,
ACVR2A, FRK, ROS1, FGFR4, AXL, LRP1, FGFR3, JAK2, PTN, SYK, CD7, PTPRG, EPHA2, BLNK, LYN, PTPRD, NTRK3, INSR, MST1R, NPPB, FRS2, NTRK2, LIFR, FGFR2, FLT3,
NHERF4, POLR1G, MPZL1, EGFR, DDR1, DOK2, MERTK, YES1, JAK3, CASS4, BCAR1, NTF3, PTPRT, MUSK, TYRO3, LTK, CSF1, KDR, ACVR2B, MET, CD8A, DOK6, NTF4, ART4, CNKSR1,
ALK, BLK, SH2D6, ROR1, PTPRU, CD8B, NPR2, RASGRP4, CD4, PTPRF, DDR2, SHC2, CLNK, PIK3CB, SRMS, DOK4, LCP2, FGFR1, GUCA1B, SAMD12, BMPR2, HCK, ALKAL1, ERBB4, FLT4

Link: http://amigo.geneontology.org/amigo/term/GO_0007167
